# Neuronal function: development

Organism: Caenorhabditis elegans
Source: WormCat

Genes (15):
- C48E7.7 (MS Related Protein)
- F47B3.6 (Protein-tyrosine phosphatase)
- dyf-7 (Protein dyf-7)
- unc-71 (Disintegrin and metalloproteinase domain-containing protein unc-71)
- unc-33 (Amidohydrolase-related domain-containing protein;Protein unc-33)
- unc-69 (Short coiled-coil protein;Short coiled-coil protein homolog)
- unc-34 (VASP tetramerization domain-containing protein;VASP_tetra domain-containing protein;WH1 domain-containing protein)
- unc-37 (Transcription factor unc-37)
- ham-2 (Zinc finger protein ham-2)
- nsy-4 (Clc-like protein)
- unc-44 (AO66 ankyrin;Ankyrin-2;Trans-sialidase;UNC-44;ZU5 domain-containing protein)
- unc-76 (MitMem_reg domain-containing protein;UNC-76)
- unc-5 (Netrin receptor unc-5)
- ZC581.9 (Protein kinase domain-containing protein)
- unc-119 (Protein unc-119)
